Organism: Xenopus tropicalis
Source: Alliance of Genome Resources disease annotations
Evidence codes: IEA electronic annotation

Associated genes (2):
- ccnd1 (cyclin D1): implicated via orthology, IEA based on CCND1 (Hsa)
- ctps1 (CTP synthase 1): marker via orthology, IEA based on CTPS1 (Hsa)

Further genes annotated to more specific terms (55):
snrpd1, erbb3, grin2a, ccnd2, map2k4, tert, rad52, kdrl, rac1, ezh2, atm, c4bpa.2, tet2, ddr2, arid1a, xpc, ppia, efnb2, kdm3a, vegfa, snrpg, nos3, dab2ip, fubp1, nos2,
gstm1, dmbt1l, cxcr4, brca1, mapk14, chrna5, stat3.2, LOC100488106, vegfb, src, jak2, fgfr4, LOC100495470, bcl2, calr, kmt2c, snrpf, ptch1, xrcc1, fosl2, trpa1, tp53, csf1r, kdr, spen,
stat3, clptm1l, atr, gpx1, snrpe

Disease: nasopharyngeal disease
Pathological processes involving the NASOPHARYNX.
Identifier: DOID:9561
Synonyms: Diseases of Nasopharynx; nasopharyngeal diseases; Nasopharynx Disease; Nasopharynx Diseases
Parent terms: is a Pharyngeal Diseases; is a upper respiratory tract disease
Child terms with annotated genes: nasopharyngitis (1); Nasopharyngeal Neoplasms (54)
